Organism: Drosophila melanogaster
Source: Gene Ontology annotations
Aspect: biological process
Evidence codes: IMP mutant phenotype

Genes annotated directly (2):
- Culd (CUB and LDLa domain): involved in, IMP PMID:26598556
- ninaG (ninaG): involved in, IMP PMID:15640158

Further genes annotated to more specific terms (15):
- alpha-Man-IIa (alpha-Mannosidase class II a)
- alpha-Man-IIb (alpha-Mannosidase class II b)
- Cnx99A (Calnexin 99A)
- EMC3 (ER membrane protein complex subunit 3)
- fdl (fused lobes)
- Hexo1 (Hexosaminidase 1)
- ninaA (neither inactivation nor afterpotential A)
- ninaB (neither inactivation nor afterpotential B)
- ninaD (neither inactivation nor afterpotential D)
- PAPLA1 (Phosphatidic Acid Phospholipase A1)
- pinta (prolonged depolarization afterpotential (PDA) is not apparent)
- rdhB (retinol dehydrogenase B)
- roh (reduction of Rh1)
- santa-maria
- Xport-A

GO term: rhodopsin metabolic process
The chemical reactions and pathways involving rhodopsin, a brilliant purplish-red, light-sensitive visual pigment found in the rod cells of the retinas.
Identifier: GO:0046154
Synonyms: rhodopsin metabolism
Parent terms: is a protein metabolic process; is a eye pigment metabolic process
Child terms with annotated genes: rhodopsin biosynthetic process (15)
